# mmu-miR-361-3p

Organism: Mus musculus
Source: DIANA-TarBase v9

Targets supported by HITS-CLIP (10):
- Dync1h1 (dynein cytoplasmic 1 heavy chain 1)
- Flnc (filamin C, gamma)
- Rab3il1 (RAB3A interacting protein (rabin3)-like 1)
- Spen (spen family transcription repressor)
- Atp13a2 (ATPase type 13A2)
- Myadm (myeloid-associated differentiation marker)
- Gigyf2 (GRB10 interacting GYF protein 2)
- Grb10 (growth factor receptor bound protein 10)
- Rad23b (RAD23 homolog B, nucleotide excision repair protein)
- Baz2a (bromodomain adjacent to zinc finger domain, 2A)

Targets supported by qCLASH (3):
Grk1, Herpud1, Ythdc1
